Organism: Homo sapiens
Source: ChEA3 tissue library, circulatory
Content: genes co-expressed with the factor in samples of this tissue

Co-expressed genes (300):
PLK4, RBL1, ATAD2, CEP55, NDC1, MCM4, ARHGAP11A, CCNA2, BRCA1, KIF11, MCM10, BUB1B, RRM2, MAD2L1, SHCBP1, ERCC6L, CDC25A, UHRF1, TMPO, RAD51AP1, CLSPN, KIF14, PARPBP, CKAP2L, CDCA2,
NCAPG, DTL, NUF2, EXO1, TTK, CENPI, MCM6, CENPF, POLQ, NDC80, INCENP, BUB1, NCAPG2, TOP2A, FANCI, LMNB1, SMC2, ECT2, CDK2, TCF19, CENPQ, CIP2A, CIT, MELK, STIL,
MCM3, CDC6, PRC1, FBXO5, TTF2, RAD51, KIF23, DEPDC1B, DHFR, CHAF1A, GTSE1, GINS1, MTBP, DEPDC1, NUSAP1, MSH2, KIF15, NCAPD3, RUMY2, RUMY1, CHEK1, MKI67, TICRR, BRIP1, NEK2,
KIFC1, WDHD1, ZWINT, PBK, ESPL1, AURKA, HJURP, RUMY4, MTHFD1, TIMELESS, ANLN, TYMS, KIF4A, DNA2, HELLS, CSE1L, CENPA, ASPM, USP1, CENPL, DLGAP5, TFAM, RACGAP1, CHRNA5, HMMR,
MCM2, TPX2, PFAS, BLM, TACC3, PARP1, KNL1, HASPIN, DDIAS, RFC3, KNTC1, SAPCD2, TOPBP1, TIPIN, LMNB2, DNMT1, NUP50, KIF18B, ASF1B, FOXM1, DDX12P, RMI2, KIF24, SKA3, CDCA4,
OIP5, DONSON, KIF18A, LIN9, SKA1, SMC4, RFC5, SACK1D, SPAG5, SMC1A, CCNF, NEIL3, PSMC3IP, NCAPD2, SGO2, FEN1, RRM1, CENPE, RFWD3, EZH2, RP11-381E24.1, WDR76, CDK1, MCM5, MCM8,
CDC45, TPM3, KIF20A, FANCA, C5orf34, EXOSC2, PIMREG, ARL6IP6, CDC25C, TFDP1, POLE, ARHGAP19, DNMT3B, CENPN, UBR7, RCC1, RUMY3, NLN, NSD2, VRK1, POLE2, PRR11, DSN1, TRIP13, PLK1,
WDR12, BIRC5, RPA1, SGO1, POC1A, TUBA1B, NEMP1, ABCB10, CKAP2, GMNN, MCM7, NUP107, CDCA8, NCAPH, CHAF1B, CHTF18, CKAP5, GINS3, ZGRF1, HSPD1, CENPH, SERBP1, MCMBP, PRIM1, ORC6,
DCLRE1B, PTGES3, PARP2, CDKN3, RNASEH2A, DUT, DNAJC9, PCNA, YBX1, ORC1, IQGAP3, FBXO43, NUDT21, DARS2, DBF4B, DIAPH3, JPT2, CENPO, RANBP1, CENPP, NUDT15, CDC20, KPNB1, CDCA5, CDCA3,
CCNB1, SRSF3, PSRC1, ZNF887P, FIGNL1, KIF22, CEP128, XPO1, FBXO45, HMGB3, GINS2, POLA2, HNRNPM, POLD1, AURKB, GINS4, CCDC15, DAZAP1, RHNO1, RP11-22B23.1, TUBGCP3, MND1, YWHAH, CENPK, WDR62,
NASP, DDX11, HMGB1, DBF4, TCOF1, LRP8, C18orf54, MTFR2, ILF3, SUPT16H, CTD-2116N17.1, RP11-564D11.3, AUNIP, LIG1, CDCA7, BRCA2, FANCB, CCNB2, UNG, DHX9, E2F2, HMGB2, TONSL, FANCG, INTS7,
EXOSC9, MRPL19, XRCC6, PA2G4, TK1, NETO2, POLA1, NUP155, CEP78, CCT5, SRSF1, RFC4, DTYMK, DENR, NDE1, PIGW, MYO19, HSP90AA1, SUV39H1, HMGN2, PSMD11, TUBB4B, ZWILCH, RAD54L, SSRP1

Transcription factor: ZNF367 (zinc finger protein 367)
